GO term: negative regulation of syncytium formation by plasma membrane fusion
Species: Gallus gallus
Database: Gene Ontology annotations
Description: Any process that decreases the frequency, rate or extent of the formation of a syncytium, a mass of cytoplasm containing several nuclei enclosed within a single plasma membrane, by the fusion of the plasma membranes of two or more individual cells.
Identifier: GO:0034242
Parent terms: is a negative regulation of cellular component organization; is a regulation of syncytium formation by plasma membrane fusion
Regulates: negatively regulates syncytium formation by cell-cell fusion
Child terms with annotated genes: negative regulation of myoblast fusion (2)
Aspect: biological process
Evidence codes: IEA electronic annotation

Genes annotated directly (1):
- RAPGEF3 (Rap guanine nucleotide exchange factor 3): involved in, IEA

Further genes annotated to more specific terms (2):
CFLAR TMEM182
